GO term: histone kinase activity
Species: Schizosaccharomyces pombe
Database: Gene Ontology annotations
Description: Catalysis of the transfer of a phosphate group to a histone.
Identifier: GO:0035173
Parent terms: is a protein kinase activity; is a histone modifying activity
Child terms with annotated genes: histone H2A kinase activity (3); histone H3 kinase activity (2)
Aspect: molecular function
Evidence codes: IEA electronic annotation

Genes annotated directly (1):
- hrk1 (haspin-like kinase Hrk1): enables, IEA

Further genes annotated to more specific terms (4):
ark1, bub1, rad3, tel1
